Set: ribosomal small subunit assembly (GO:0000028)
Species: Drosophila melanogaster
Database: FlyEnrichr library GO Biological Process 2018
Set type: genes annotated to a Gene Ontology biological process

Genes (23):
- CG10993 (uncharacterized protein)
- CG32706 (uncharacterized protein)
- CG32708 (uncharacterized protein)
- CG40813 (uncharacterized protein)
- CG6999 (uncharacterized protein)
- CG7488 (uncharacterized protein)
- CG9107 (uncharacterized protein)
- mRpS11 (mitochondrial ribosomal protein S11)
- mRpS7 (mitochondrial ribosomal protein S7)
- RpS10a (Ribosomal protein S10a)
- RpS10b (Ribosomal protein S10b)
- RpS14a (Ribosomal protein S14a)
- RpS14b (Ribosomal protein S14b)
- RpS15 (Ribosomal protein S15)
- RpS19a (Ribosomal protein S19a)
- RpS19b (Ribosomal protein S19b)
- RpS27 (Ribosomal protein S27)
- RpS28-like (Ribosomal protein S28-like)
- RpS28a (Ribosomal protein S28a)
- RpS28b (Ribosomal protein S28b)
- RpS5a (Ribosomal protein S5a)
- RpS5b (Ribosomal protein S5b)
- sta (stubarista)
